Organism: Gallus gallus
Source: miEAA, GO Annotations indirect mature

microRNAs (3):
gga-miR-16-5p, gga-miR-199-5p, gga-miR-23b-5p

microRNA set: mitochondrion (GO:0005739)
